GO term: antioxidant activity
Species: Candida dubliniensis CD36
Database: Gene Ontology annotations
Description: Inhibition of the reactions brought about by dioxygen (O2) or peroxides. Usually the antioxidant is effective because it can itself be more easily oxidized than the substance protected. The term is often applied to components that can trap free radicals, thereby breaking the chain reaction that normally leads to extensive biological damage.
Identifier: GO:0016209
Parent terms: is a molecular_function
Child terms with annotated genes: peroxidase activity (14); superoxide dismutase activity (3)
Aspect: molecular function
Evidence codes: IEA electronic annotation

Genes annotated directly: enables, IEA (5):
PRX1, TRX1, DOT5, CD36_86140, CD36_86310

Further genes annotated to more specific terms (13):
- SOD3 (Sod3p)
- TRP99 (Trp99p)
- CD36_60860 (peroxiredoxin)
- GTT11 (Gtt11p)
- CD36_54160 (mitochondrial 37S ribosomal protein mS42)
- CD36_81730 (mitochondrial 37S ribosomal protein mS43)
- GPX3 (Gpx3p)
- CCP1 (cytochrome-c peroxidase)
- AHP2 (Ahp2p)
- GTT13 (Gtt13p)
- CD36_51470 (uncharacterized protein)
- GPX2 (Gpx2p)
- GPX1 (Gpx1p)
